GO term: microfilament motor activity
Species: Gallus gallus
Database: Gene Ontology annotations
Description: A motor activity that generates movement along a microfilament, driven by ATP hydrolysis.
Identifier: GO:0000146
Synonyms: actin filament motor activity; actin-activated ATPase activity; actin-dependent ATPase activity; actin-filament motor activity
Parent terms: is a cytoskeletal motor activity; is a polypeptide conformation or assembly isomerase activity; is a ATP-dependent activity
Child terms with annotated genes: minus-end directed microfilament motor activity (1); plus-end directed microfilament motor activity (4)
Aspect: molecular function
Evidence codes: IBA biological aspect of ancestor; IDA direct assay; IEA electronic annotation; IMP mutant phenotype; ISS sequence or structural similarity; NAS non-traceable author statement

Genes annotated directly (9):
- MYH9 (myosin, heavy chain 9, non-muscle): enables, IBA; IEA; ISS PMID:1912569
- MYO9A (myosin IXA): enables, IEA; IBA
- ACTC1 (actin alpha cardiac muscle 1): enables, IEA
- MYH11 (myosin, heavy chain 11, smooth muscle): enables, IMP PMID:9147986; IBA; IEA
- MYO7A (myosin VIIA): enables, IEA
- MYO5A (myosin VA): enables, IDA PMID:10519557; IBA
- MYL6 (myosin, light chain 6, alkali, smooth muscle and non-muscle): contributes to, IDA PMID:24072716 | enables, ISS
- MYO9B (myosin IXB): enables, IEA; IBA
- MYO1A (myosin IA): enables, IDA PMID:15596489; IBA

Genes annotated directly: enables, IBA (19):
- MYO3AL (myosin IIIA-like)
- MYO1G (myosin IG)
- MYO5C (myosin VC)
- LOC121108491 (unconventional myosin-Vb-like)
- MYL1 (myosin, light chain 1, alkali; skeletal, fast)
- MYO1C (myosin IC)
- MYO1F (myosin IF)
- MYO19 (myosin XIX)
- MYH15 (myosin, heavy chain 15)
- MYO1H (myosin IH)
- MYO6 (myosin VI)
- MYO5B (myosin VB)
- P13538
- MYH1F (myosin, heavy chain 1F, skeletal muscle (similar to human myosin, heavy chain 1, skeletal muscle, adult))
- MYH1B (myosin, heavy chain 1B, skeletal muscle (similar to human myosin, heavy chain 1, skeletal muscle, adult))
- MYH7B (myosin, heavy chain 7B, cardiac muscle, beta)
- P29616
- MYO1E (myosin IE)
- MYH1C (myosin, heavy chain 1C, skeletal muscle (similar to human myosin, heavy chain 1, skeletal muscle, adult))

Genes annotated directly: enables, IBA; IEA (5):
- MYO3A (myosin IIIA)
- MYO1B (myosin IB)
- MYO3B (myosin IIIB)
- MYH7 (myosin, heavy chain 7, cardiac muscle, beta)
- MYH10 (myosin, heavy chain 10, non-muscle)

Complexes and other annotated entities (1):
- Myosin class II complex, MYH11-MYL6-MYL11 variant: enables, NAS PMID:11287639

Further genes annotated to more specific terms (1):
MYO10
